GO term: fibronectin fibril
Species: Mus musculus
Database: Gene Ontology annotations
Description: A supramolecular fiber formed from fibronectin molecules. The fibrils are 5 to 25nm in diameter and can form branched meshworks.
Identifier: GO:0061800
Parent terms: is a supramolecular fiber; part of non-collagenous component of interstitial matrix
Aspect: cellular component
Evidence codes: TAS traceable author statement

Genes annotated directly (1):
- Fn1 (fibronectin 1): located in, TAS PMID:34572092
